utilization of carbon source: absent (sodium pyruvate)
Candida albicans SC5314, Candida Genome Database phenotype annotations

Parent terms: is a utilization of carbon source: absent

Genes whose perturbation gives this phenotype (1):
- MCU1 (Mcu1p): null, homozygous diploid, classical genetics, YNB medium at 37 deg PMID:25626172
